Disease: urocanase deficiency
Species: Rattus norvegicus
Database: Rat Genome Database disease ontology annotations
Description: A histidine metabolism disease characterized by urocanic aciduria and other variable manifestations including intellectual disability and intermittent ataxia that has material basis in mutation homozygous or compound heterozygous in the UROC1 gene on chromosome 3q21.3.
Identifier: DOID:0112180
Synonyms: encephalopathy due to urocanase deficiency; high urine urocanic acid levels; urocanate hydratase deficiency; urocanic aciduria; UROCD
Parent terms: is a autosomal recessive disease; is a histidine metabolism disease
Evidence codes: ISO sequence orthology

Genes annotated directly (1):
- Uroc1 (urocanate hydratase 1): ISO from OMIM; ISO from CTD PMID:19304569; ISO from ClinVar PMID:19304569
